Disease: lacrimoauriculodentodigital syndrome 3
Species: Xenopus laevis
Database: Alliance of Genome Resources disease annotations
Description: A LADD syndrome that is characterized by aplasia, atresia or hypoplasia of the lacrimal and salivary systems, cup-shaped ears, hearing loss, and dental and digital anomalies and that has material basis in heterozygous mutation in the FGF10 gene on chromosome 5p12.
Identifier: DOID:0081372
Synonyms: Lacrimo-auriculo-dento-digital syndrome 3; LADD3; LADD Syndrome 3
Parent terms: is a autosomal dominant disease; is a LADD syndrome
Evidence codes: IEA electronic annotation

Associated genes (2):
- fgf10.L (fibroblast growth factor 10 L homeolog): implicated via orthology, IEA based on FGF10 (Hsa)
- fgf10.S (fibroblast growth factor 10 S homeolog): implicated via orthology, IEA based on FGF10 (Hsa)
